PMC6547541-13059 2019 1713 MOESM2 ESM.xlsx-PageRank UP-Unnamed 36
Homo sapiens, Enrichr library Rummagene signatures

Study: PMC6547541
Set type: gene sets mined from supplementary tables of open-access papers
Resource: https://rummagene.com/

Labelled up (35):
- PSME1 (proteasome activator subunit 1)
- SRF (serum response factor)
- INSM1 (INSM transcriptional repressor 1)
- LDB2 (LIM domain binding 2)
- TBL1X (transducin beta like 1 X-linked)
- PHB2 (prohibitin 2)
- TCF7 (transcription factor 7)
- SRY (sex determining region Y)
- PHGDH (phosphoglycerate dehydrogenase)
- PHF1 (PHD finger protein 1)
- SNAI2 (snail family transcriptional repressor 2)
- TXK (TXK tyrosine kinase)
- PRKD1 (protein kinase D1)
- SLIT3 (slit guidance ligand 3)
- PF4V1 (platelet factor 4 variant 1)
- TBL1Y (transducin beta like 1 Y-linked)
- HSF2 (heat shock transcription factor 2)
- NRARP (NOTCH regulated ankyrin repeat protein)
- SERPINE2 (serpin family E member 2)
- SUSD4 (sushi domain containing 4)
- PF4 (platelet factor 4)
- TCF21 (transcription factor 21)
- VGLL3 (vestigial like family member 3)
- TWIST1 (twist family bHLH transcription factor 1)
- PPP1CA (protein phosphatase 1 catalytic subunit alpha)
- POU2F3 (POU class 2 homeobox 3)
- ZCCHC18 (zinc finger CCHC-type containing 18)
- RORB (RAR related orphan receptor B)
- PSMB5 (proteasome 20S subunit beta 5)
- USP2 (ubiquitin specific peptidase 2)
- TLR4 (toll like receptor 4)
- PAX6 (paired box 6)
- TXN (thioredoxin)
- ZCCHC12 (zinc finger CCHC-type containing 12)
- YBX1 (Y-box binding protein 1)
